Organism: Mus musculus
Source: miEAA, NPInter mature

microRNAs (13):
mmu-miR-1298-5p, mmu-miR-142a-3p, mmu-miR-217-5p, mmu-miR-290a-5p, mmu-miR-292a-5p, mmu-miR-293-5p, mmu-miR-320-3p, mmu-miR-339-5p, mmu-miR-342-3p, mmu-miR-346-5p, mmu-miR-376b-3p, mmu-miR-7a-5p, mmu-miR-7b-5p

microRNA set: Copg1
